5-Methoxycarbonylamino-N-acetyltryptamine
Homo sapiens, DSigDB

Evidence: ChEMBL activity

Targets (1):
- CYP1A2 (cytochrome P450 family 1 subfamily A member 2): AC50 316.23 nM
